Organism: Homo sapiens
Source: Harmonizome dataset NURSA Protein-Protein Interactions
Set type: interacting protein
Association: protein-protein associations by co-occurrence of proteins in complexes recovered using IP-MS
Measurement: protein complex by immuno-precipitation followed by mass spectrometry

Genes (7):
- AFF4 (ALF transcription elongation factor 4)
- ELL2 (elongation factor for RNA polymerase II 2)
- MLLT1 (MLLT1 super elongation complex subunit)
- CCNT1 (cyclin T1)
- MLLT3 (MLLT3 super elongation complex subunit)
- FGR (FGR proto-oncogene, Src family tyrosine kinase)
- EAF1 (ELL associated factor 1)

Gene list: AFF1
AF4/FMR2 family, member 1.  (NCBI Entrez Gene Database, 4299)
Link: http://www.ncbi.nlm.nih.gov/gene/4299
